# regulation of lysosome size

Organism: Mus musculus
Source: Gene Ontology annotations
Aspect: biological process
Evidence codes: ISO sequence orthology; ISS sequence or structural similarity; NAS non-traceable author statement

Any process that modulates the size of a lysosome.

Genes annotated directly (9):
- Snapin (SNAP-associated protein): involved in, NAS PMID:31314175
- Borcs8 (BLOC-1 related complex subunit 8): involved in, NAS PMID:31314175
- Borcs5 (BLOC-1 related complex subunit 5): involved in, NAS PMID:31314175
- Bloc1s1 (biogenesis of lysosomal organelles complex-1, subunit 1): involved in, NAS PMID:31314175
- Kxd1 (KxDL motif containing 1): involved in, NAS PMID:31314175
- Kcnk6 (potassium inwardly-rectifying channel, subfamily K, member 6): involved in, ISS; ISO
- Borcs6 (BLOC-1 related complex subunit 6): involved in, NAS PMID:31314175
- Borcs7 (BLOC-1 related complex subunit 7): involved in, NAS PMID:31314175
- Bloc1s2 (biogenesis of lysosomal organelles complex-1, subunit 2): involved in, NAS PMID:31314175

Complexes and other annotated entities (1):
- BORC complex: involved in, NAS PMID:31314175

Identifier: GO:0062196
Parent terms: is a regulation of cellular component size
